BICRA (BRD4 interacting chromatin remodeling complex associated protein) (part 2 of 2)
Homo sapiens, TFLink, small- and large-scale evidence

Targets, continued:
PNKP DGLUCY CIITA ELF4 TRIM38 GINS4 FOXK1 CAPZB TCTN3 CDT1 TMEM205 BICRA VPS4B ALG3 PHF2 UBE2Z RABGAP1 TMEM41A KMT2E FZD2 TTC7A EIF4G2 NCOA5 TLK2 NKAPD1
USP22 ADPRHL1 MDK PDCL TMEM69 TUT4 BEND3 FANCD2 IZUMO4 RPS29 OTOP2 BOD1L1 UHRF2 GLI4 DHX29 PHTF1 BBX DAND5 FOXN3 QSOX1 JAK2 CCDC13 TCF7L2 PIK3R1 MRPS16
EFNA4 PRKCSH ST20 PDXK DHRS13 SPN C20orf203 SSX2IP ABHD14A-ACY1 RBPMS NUDT18 TRIP12 CLK2 FOSL1 SARS2 ZNF34 CBFB MAP4K4 PPP1R8 ZNF236 C2CD2L BRIX1 PIGK RTN4RL1 UBXN6
MAP4 MSMO1 KMT5B PTGDS NFKBID TLR10 PPFIA4 XRCC2 DMAP1 GTSE1 ZNF217 ZNF554 MRM1 AHRR TBX10 TXNRD1 ICA1L CTNNBIP1 ZCCHC2 MED23 ZNF212 B3GNT8 TSPAN14 VCP RGS20
SLC23A2 SEMA4A ANKRD17 TFEB ATP6V1G2 NOL12 ARL4A PRICKLE3 MTARC1 MAD2L2 SEPHS1 USP30 MAPK12 DOP1A CAPG ITIH4 NEMP2 USP39 FCGR1BP SGK1 SLC35A3 UBE2E3 CNNM3 TAS1R1 PKIG
PLCB2 INPPL1 TMEM134 CLDN4 C11orf68 SPG11 FGD2 VPS28 HEBP2 GNB2 ATXN7L3 FNIP1 ATP6V0A2 CPNE5 PTBP3 MGST1 ZNF385A GABPB2 TFAM PTPRU TLCD1 ZNF76 PPP1R12C LYST TRAV36DV7
BEST1 ATRIP INPP5D TRIM16 TSPAN4 HCFC1 SUPT6H POLD4 ESRRA MAP3K1 GTF2F2 SH2D3C MTERF4 METRNL LONP1 RRM2B ASF1B CBLN2 NCF2 USP3 DEFB1 SIGLEC6 PER2 GPR85 FAM107B
P2RY2 TLN1 PRKCB ADPGK DNAJC2 IRX3 ABITRAM SLFN12L RAB4B SGPL1 OS9 KLF13 FLI1 DBF4 H2BC12 NCKAP5L ALDH2 EIF3D BSDC1 ZSCAN32 NCALD ABHD6 MIA2 ZNF250 RPS15
MCTP1 HAL FPR1 NLRP1 GH1 ACTB RGS16 ALG2 GGT1 AHCYL1 SFPQ SAAL1 EYS WDR90 RAB40B PRDX4 TMEM222 HDLBP ROM1 TEX28 ALCAM RSF1 FOCAD CT62 HMX3
PARVB TTLL3 BCAT1 TCF24 GSPT1 FFAR3 GPAT3 CEACAM7 PTX3 IER3IP1 HAUS8 PUS10 ATXN2 CHD2 YWHAG HS1BP3 HOXC10 ARHGAP15 DNM2 BRD7 COQ4 DNM1 PKM SNX14 FEM1B
RMI1 IDI1 MYOF GATAD2A S100A8 POU2F3 SLC22A4 RPS3A GYG1 C18orf21 CHI3L1 PAK6 GPS2 TSC22D4 POGZ MAEL NOSIP DNMT3B LOC102723971 H2AC4 SLC25A23 CXXC1 GPR176 PRXL2B UBE2F-SCLY
MCM3AP UBE2V2 ZNF221 CRK PLK3 NSFL1C KRT23 IDUA CIZ1 DVL1 NUMB DCAF12 STK17A METTL9 S100A11 AIMP2 VARS2 ANKRD40 ABCA6 RXFP1 HOXC4 RPL4 CUL9 DNAJB12 FOXO3
THYN1 CDK19 FANCC NOL7 POLR2A KCNJ2 NME6 CASP7 SCRT1 RHOG STOML1 TEC MFAP1 PCNA PITPNA TTLL4 USH1G DEPDC7 FBXL17 VSNL1 GABRE STAG2 ST3GAL3 NECTIN2 PRR3
CYBC1 AGPS TCN1 ADGRG5 TOMM20L CAMK2D GSR WWC2 MOV10L1 FAM167A TTC31 EMC4 D2HGDH TPI1 BAZ1A PDLIM5 MAIP1 CACNA1G ABHD14A RCSD1 PLAGL2 ATP13A1 NFIX IFITM2 NCOA2
TIFAB VPS18 YRDC GNB5 POLRMT CEBPG GEMIN7 H3-3A SNAP23 CAB39 HNMT CREBL2 APOBR C8orf76 NAT14 FCHO2 TEFM MFGE8 CSNK1D LIMS1 FAM220A PPFIBP2 HMX2 PSMC2 SBNO1
TADA2B CHST11 C1orf122 B4GALT5 SCN1B SFT2D2 NEMF RPN1 CRLS1 ZEB2 HDAC9 C1orf53 DUSP1 NOC3L FAM120B FLII TMEM120B NT5C1A KBTBD7 SLC20A2 FBXO28 LIPT1 CSMD3 PPIA DNMBP
TRIM65 VASN RNF43 NRROS TIPE1 STEAP1 PHF1 REXO5 SH2D6 PPARG ZGPAT FOXN2 OAZ1 IFT80 DPH7 MATN1 PYURF SMIM13 ADGRE5 C8G PRIMPOL ATP23 NSMCE3 APLP2 ATP13A2
REXO4 TIMP2 ANKRD52 MCM7 TNRC6B INTS5 ZNF740 UQCC5 TACC3 ZNF276 ATOSA MSL1 G6PC3 PCED1B PTPA ADAP2 ZNF20 OMG MACF1 HSH2D DHX16 PCK2 PWWP2A NIPSNAP2 POC1B
COIL MORF4L2 TNFRSF19 ACLY RNF6 TBC1D5 NDUFA9 TMEM268 ERMP1 DPF2 TMEM138 EZH2 XBP1 PRKCD NSD2 TXNRD2 AMPD3 OR6K6 TMEM50B VAV1 SCYL1 COX19 GKAP1 NDUFA11 ZNF319
MICAL2 ROBO3 RPEL1 SELPLG ITM2C CGN KMT5A MZT2A CTDNEP1 PTK2 BRD10 SHISA5 C11orf42 PHC3 SKA3 ASGR2 SLC27A5 UBFD1 PHLDB3 SMARCA2 RFX8 NDUFC2 PXN RAB14 DTX4
NEURL3 SDAD1 HIVEP1 NRG4 LCE3A SDCBP2 HAUS7 RIN1 ST3GAL5 USP16 JAGN1 VPS13B NPC1 MGRN1 GADD45GIP1 JAG1 CDC14B WDR43 GCFC2 POLA2 LY9 ACAA1 NLRC5 CFAP184 H2BC18
FAM124A ARID5B PGM1 MAZ AHSA2P LSG1 KLF4 SPIN1 TP53BP2 ASGR1 IDH2 DOCK2 POLD3 CCND3 GAS6 KLF7 STAT3 TIMP1 DNAJB4 ANKRD44 TRIM32 TFAP4 GTF2B AGPAT2 TTLL1
ATP6V1E2 NLE1 MED30 NCOA3 MDFIC MGME1 TNIP2 SLC10A3 UQCR11 SNX27 BCOR NAA16 UBE2L6 CD300LB ATP2A2 SCO2 CARHSP1 SFTA2 ANP32B UBIAD1 LETMD1 SEPTIN1 TOR2A DXO PRDM1
ZBED5 CABLES2 ALDH1L2 MSH6 NRXN3 TMEM128 DDX3X FBXO6 RAB43 DOCK11 CYP1B1 NAGPA AVEN RYBP KNSTRN TMEM259 MAP2K2 CLUH SKI MS4A14 CUEDC2 NDUFAF3 ARID1A FAM222A EHMT2
PRKACA UBA5 SYDE2 ZBTB25 SIVA1 INTS14 KANK2 RMI2 ZDHHC7 DGKZ PGLS CTPS1 CUL2 FBXO9 MGAT5B PCDHGB7 MCM4 ARTN RHOB DRC9 PCOLCE NCOA4 NUDT17 LY6G5C FUBP3
FAT1 HHEX INPP5K TST MS4A7 MS4A6A RPS19 GALNT10 BMS1 VILL ZNF575 MEST RNF125 ETV6 R3HCC1 HDHD2 GAS2L1 ANGPT1 PDRG1 TIMM22 SNX15 CBLN3 ATP2C1 MTMR10 SUFU
TMEM117 PHAF1 NDUFA13 TRNAU1AP NUDT9 SNX24 APOLD1 GRIFIN HIPK3 PYM1 COL1A1 SLC16A6 KBTBD6 GADD45A ENOSF1 TEX261 PATZ1 ECSIT CREB3 GDPD1 SP3 METTL21A DDX1 PCBP4 WDR24
TOR4A TCTN1 CPEB2 ALOXE3 GAS7 POLQ RIOX2 PEAK1 MLXIP C8orf33 HSP90AA1 CDK5RAP3 SDHAF2 MYDGF NREP CYP2W1 SNRNP200 CCDC77 KATNAL2 MBTD1 SRGN TAF5L ONECUT3 RBFA ACY1
TBXA2R PEX3 JPH1 TMEM106C CACTIN ATXN10 BCAR3 CCND2 MYC SAR1B GGA3 TTF2 THAP2 PIEZO2 RAP1GAP UBAP1L BCKDHA TFE3 WNT10B POLR3D C6orf62 EHD2 IL6R SNAPC2 RPRD1B
TMC8 TXNIP TESPA1 TMEM45A ZNF558 METTL16 ZDHHC14 CTNNB1 MBNL3 ASNS NANOS3 ING1 CFAP52 RGCC BLOC1S6 CALCB YBEY TMX4 MB SLC2A4RG KPNA3 SLC35B3 PDE12 ZNF570 PIK3R5
SERTAD2 ATN1 ATP6V1B2 SPHK1 DBF4B MYCN IL1RAP ZNF341 PLD6 TRAPPC3 MUCL1 PFDN5 SETMAR METTL5 WDR25 PIGBOS1 SMIM5 ABCB6 HTD2 OCSTAMP TRPM2 IVNS1ABP RNASEH2B HSPE1 ZNF609
SDHC ITPRIPL2 TAP1 MAP4K5 CXCL8 GIPC2 MPPE1 SOBP ENPP3 SLC35B2 CDKL4 WDR37 YPEL5 LPAR1 GPNMB GNAT1 DEF6 ARL6IP1 LPIN1 IFI35 PHF23 ATF7IP2 RPL29 SLC66A3 CENPS-CORT
ALG9 RHOT2 PTEN PITPNC1 STXBP2 SERTAD3 ITPR2 DBNL MAPK8 SSBP2 NXF1 EFCAB13 PKN3 STK38L OSGIN2 THUMPD3 ARIH2 ANKRD13D MIDEAS KIRREL3 ZFX KIAA0753 ANKRD46 TUBB3 MUS81
RPL35 NUBPL RAC1 SLC6A8 CFLAR ARID2 COMMD7 CYP2E1 RCC1L KCTD12 NAV2 APEX2 MAK16 ATP8B3 RALGDS TGFB1 C14orf93 ADH5 RNF114 INKA1 ATP9B BAHCC1 LRR1 EGR3 CCDC88C
ITGA7 PCNP LONP2 GPR160 MRTFA CTNS TRIM11 ARFGEF3 KAT5 VPS37A NAA80 VPS35L ZFP36L2 ZNF423 KANSL3 CD99 MATCAP2 ARHGEF17 PEX12 MARCHF1 YIPF2 HNRNPUL1 PTGR1 NEK4 PPP4R3A
TTC17 NCEH1 RBM15B PHGDH PLXDC1 CCDC7 CEMIP GPATCH3 CWF19L1 ESF1 ADRB1 RABGGTA RNH1 PCDHGA11 FEM1A ZMIZ2 INO80B NME2 PGAM5 LY86 P2RY8 KDSR FSD1L IGLV1-51 SPRYD4
TDRD7 HRH2 NME1 CCDC159 RNF24 TOMM5 PRICKLE4 IGLV2-8 SP140L UBXN2A HIRA ST7 UBE3D FTL PRMT2IP KCNN2 TWSG1 NOP9 YTHDC2 HEXA EZR MON1A MTO1 ZNF787 AOAH
TYMS MAN2C1 EIPR1 TATDN2 ANKRD12 RHBDF2 SNX18 MICB FOXO6 PLXNA3 VPS9D1 FBXO45 CEP135 RRP8 TRIM27 TMT1B RXRA OCEL1 CTNNA1 LAX1 RAPGEF3 DCTN6 ZNF587B ASF1A FLNB
WBP4 DPYSL2 OSCAR THEM4 RANBP1 TMEM91 ARRB2 UBB C17orf75 CSPP1 PSMB8 TNFSF13B ALAD ITGA3 FHAD1 ZBTB1 LMBRD1 PRKAB2 YPEL1 SEPTIN2 LITAF EXOSC8 COX6A1 PAQR4 ZNF778
USP48 CORO6 NFYC NELFB SMAD2 ZNF616 ADAT1 ASAP2 ARL11 SLC7A7 GLIPR1L1 EFHD1 TCF12 CA11 GRAMD1A MORN4 CD83 SNX3 C1QTNF6 HUS1 PINX1 ANKRD10 MED4 IMMP2L NCAPD2
APOL2 SEC23A ADISSP GPR137 USP4 ILK ARF6 ADAM22 ELAPOR1 EPN1 ETS2 RAC3 DTWD1 DAB1 SEPTIN5 P2RX4 CDH24 ARHGAP40 MSR1 FGFBP2 SREBF1 GHDC DHODH PUSL1 UBXN7
PYCR3 ZNF274 ABR PUM3 PLEKHO1 RPL31 APC ZBTB41 NEIL1 UBP1 BCL6B SPSB2 SCRIB LRMDA NAGK FOXA1 YJU2 GMEB2 CDC25C GPRC5C MAFA DTWD2 STXBP5L PLAC8 MRPS33
CHD9 TRIP4 WIPF1 MRPL58 OLFML2A MARCHF10 MTA2 BCAS4 MRPL40 CENPO CUL7 TRAF6 ECI1 PPOX MEIKIN LEO1 SLBP PIERCE1 CTSC CDCA7 MYO9B PXK DDX60L SNAP47 UCP2
TRIM8 TAOK1 LAT2 TNFAIP1 MGAT5 ANKRD11 RAP2C NDUFAF1 ABCF3 IQGAP1 RASGRP4 CCDC85A NOTUM RAD51C STMP1 SLF2 RPL17-C18orf32 RND3 RBM33 SAMD4B TMEM127 SPNS2 CMTM6 MACROD1 MAD1L1
CDK2AP1 REV1 RPS4X TMEM121 COG1 SLC7A6 DECR1 TAOK3 LMBR1 RMDN3 SLC61A1 ATG14 RPL9 ZNF436 MAPK6 SYNJ1 TELO2 TMA16 RHBDD3 TNIP1 JOSD1 BDH2 NTRK1 NCKIPSD H2BC5
TMSB4X SOCS2 ZMPSTE24 ALG1 BMI1 ARMC10 TYW5 CDK1 NEURL2 LIN7C FRY WNT10A ETV2 MXRA8 PPARGC1A XPOT TMEM92 REEP5 DCP1A CIB2 PTPN12 DCLRE1B GOLGA5 CDK12 DMTN
NCR3 ELF2 MAPK1 HLCS AAMDC ST3GAL1 RNF212 CPOX KATNBL1 MCAM IMPG1 B3GNT2 TMBIM1 OGFRL1 SNX19 CIRBP DNAH7 COPS9 PADI2 ZFTRAF1 CTBP1 ANKRD28 CYB561D1 LRRC8C C2orf42
CEP250 VPS51 ALKBH5 ISCU ANKRD63 SHARPIN NDRG2 ABL1 RHEX PPDPF CA2 ZNF101 TRGV3 DNAJC7 SRI LTBR B3GALT4 CDS2 IGF2R INTS6 TMSB10 TMEM65 S100PBP RASSF2 RACK1
PRKAR2B DNAJB2 PHF12 KLF5 TSPOAP1 TLE3 DCPH1 SASH3 POLDIP3 ISL2 NFIL3 LGALS1 DCXR ALDH5A1 SLC19A1 TTI1 INKA2 OSM ACP2 PPM1M NAA60 COX18 FER LIMD1 HDGF
NDUFB3 ZMYND10 PCDHGC3 CLDN16 ADARB1 NME4 FLVCR2 SMARCD3 BRCC3 PRAG1 ZNF507 NAPA NECTIN1 RPS21 F2RL3 ZNF516 DCP1B PLEKHM3 PRR29 HOOK2 TET3 PLEK ZNF251 STAT1 TIPRL
ZNF438 DUS2 NDUFB9 CPED1 NIBAN2 NOS1AP DPYSL3 SCAI ZC3H12A CHCHD10 NCBP3 RGS10 PIGB PGRMC2 ZWILCH MRPL36 PRPF40B NEU1 SEMA3G GAPT SMYD4 TBC1D9B ENOPH1 BLOC1S5 GPR21
CAMLG CACNB1 UBE2R2 RNF214 RWDD3 ESPL1 MRPS12 SRCIN1 GUSB STK32C ARL5A CNEP1R1 GPBP1L1 TUBGCP6 OSCP1 LIMK2 ARHGAP25 JUNB PDCD2 PPCDC DGAT1 MRPL12 ITGA9 SRGAP3 LARP1B
ZNF511 MYO1B PRDM4 EP400 EP300 TLL2 MRPL48 ARPC3 SORBS3 RBM25 PPP1R18 CECR2 CLPTM1 BIN3 CCNJL DUSP22 AIFM1 SCFD1 LATS1 POFUT1 NR6A1 PNCK TINF2 BLOC1S5-TXNDC5 CREB3L2
FAM177A1 OSBP2 ACOX2 AAK1 OSBPL8 ADORA2A HSPA6 GLRX3 ANKRD39 UGCG CREG2 NTPCR INO80E ADGRV1 TMEM70 METTL26 KDM1A PLP2 WASHC2C PDSS1 SLC25A51 SUSD1 GSTA4 TMEM243 COMMD3-BMI1
TCP11L1 GFUS IBA57 ORC6 THBS1 PPP2CA MDC1 CASP3 NDUFA7 SLFN13 FOXJ2 GPSM3 CRLF3 HARBI1 STRADA DRG1 PKP3 TATDN1 CRACR2A COQ2 CLPB ACSM3 VPS37D ZNF83 AKAP1
UBXN2B CRHR1 PIMREG NFKB2 EFNB1 VTA1 RGS5 SRP14 LASP1 H2BC13 PACRG CCDC57 TMCC2 PSMD13 SKIDA1 CHEK1 ADAR DNAH2 RAB40C TRIB3 IL12A CHTF8 RPL36A AXIN2 TRPM8
MX1 ZNF219 STEAP4 ABHD14B GRIK4 PIK3CG HPCAL1 ELP2 MCC SRGAP1 CARMIL1 SLC11A2 ARL14EPL SANBR RGS1 TIPE2 ARB2A ALOX5AP RWDD2A DUSP6 TRIAP1 COCH OLIG1 CASTOR1 ZNF195
GZF1 KAZALD1 ATP5MF-PTCD1 TGFBR2 SRRM5 P2RY12 ZNF384 MPND PSMB3 PAXBP1 MIER2 NRDC SIX5 CCT5 REV3L GATC MT2A JARID2 RSPH3 PHYKPL PSMA6 RHBDF1 RPS3 FCMR MTCH1
TMEM198 ATP10B RXYLT1 CDKN1B BRD2 ZKSCAN4 RRBP1 ACAP3 BICD2 DDX19A ANAPC16 THAP9 JUN IRS2 ANKRD18A HNRNPLL YARS2 HDAC5 C19orf12 NR2C1 JADE1 SLC24A2 MTBP AGRN BAG6
KANSL1 PI4KA ZCCHC8 CFAP126 SPATS2L CTDSP1 RASGRP3 PLEKHA8 MAP3K12 NAA10 SLC12A4 UBASH3B CAPN10 PSCA DIS3L2 TRIOBP AGO2 H2BC9 TEX14 NDUFS6 NBPF26 SLC37A2 STKLD1 STX6 MYRF
MKNK1 PMS2 ZFR NAE1 YAF2 SLC16A1 C9orf43 ACAD10 SHOC1 KIFC2 WDR74 CIMAP1C GOLGA7 TIMCC CXXC5 KIF15 PPHLN1 C1QTNF1 NXN LPCAT4 PPM1K STARD6 ITPK1 IRF2 ZNF350
TMTC2 KPNB1 ATF7-NPFF TMEM33 HYCC1 SFSWAP EWSR1 B9D1 SLC39A10 TSPAN10 MCEE ITGB4 EMID1 ATM HMGCL MYADM NOP10 CALM2 ZMAT3 CEBPD CLASRP ZNF605 ZZZ3 RELT RBX1
NADK COPS4 CASD1 GNPDA2 FBXL13 SLC29A3 IDS BRAP WASHC5 RPS6KA5 PTGER4 APBA1 PNRC2 UBE2O RBL2 SDHAF3 ADHFE1 CLN3 LMO1 MIB1 KDM5B ITPKC MSN FAM8A1 KLHL4
PIGO RUVBL1 RFPL2 CARINH ANKRD13C ERRFI1 YIF1B CNP TNF SUCLG2 CTSB IL12B THUMPD1 SYCE3 DGKG UBE2A ANKRD36 DDIT4 ZNF397 PUF60 ATP10D SYVN1 GEMIN5 PHLPP1 XTBD1
CRYBG1 CHST14 CDC42EP1 IMMT ATG4B ATF5 PIEZO1 ANKRD18B PSMD3 INPP1 BPI ACOX3 SLC25A5 COMMD2 KCTD9 NFE2 BRD4 ZFP37 CACNB3 GNPTAB METTL18 UBE2D3 LAS1L HGD C1D
SLC25A45 POP7 CCDC142 GCLM FBXL19 SUOX NIBAN1 ABCD4 SUGP2 NCBP2AS2 RSAD2 SNX5 MAP2K3 TJP3 BAZ2A RPL10A CHRNA7 MRPL39 TRIP10 PGP TAF8 LNPEP SLC30A5 FBXW9 LTAP1
FBXL2 DTD2 MTFP1 TCEANC WIZ CHCT1 DAD1 WDR27 HERC3 RRS1 TLNRD1 EPDR1 HLA-DMA NR3C1 AFF1 TRIM26 ETFDH RUSC1 CDKL1 RING1 CRACD METAP1 VCF2 KCNH2 IFT52
VASP ZNF652 SPATA31G1 FBXW8 HOXA13 EIF2B1 ATOSB CD163L1 ADGRE2 SSC4D MAP3K20 LAT MTMR4 WDR73 VPS35 ERN1 PSKH2 ITGB5 RPS23 ARHGAP22 RBM34 CENPB DOK3 DRC8 SHH
MNT RFX2 MTLN ABI2 NUDT6 EIF3A BOD1 ZNF839 DST CLTCL1 AAAS BRCA1 UROD TRABD2A ZNF688 PPM1L SYNGR2 EDN1 S100A12 ZBTB39 TMEM123 KCTD10 AP1G2 PTK2B REPS1
MFF CAV1 TP53I3 SLC60A1 RAB11A ZSWIM1 ZNF786 ERP29 TRAV10 RTN4 TRUB2 IL1RN FRAT1 DAXX H2AC20 SMPD4 ZBTB11 RBIS PRAME GALNT12 PRKCQ HEY1 MDH2 QRFP RPS20
EEF2K EHMT1 PRDX2 CYB561 KDELR1 PLXNA2 PARP3 RBM12 PRUNE1 SLC27A1 FASN SNUPN EPS15 VSIR NACC2 SLC8A1 ANKRD13C-DT CRYZ GUCD1 OBSCN-AS1 FUBP1 PCBP2 GFM1 EVI2B KLHL22
ERCC1 ATL1 ZMIZ1 PRKCE TP53 TMEM165 RNASE3 PRMT3 CISD1 ENTPD6 KIFC1 HS3ST3B1 RPL7 POLR3F MTF2 BTK CHMP1B FCHO1 HECTD4 ATXN7 URGCP SERPINB8 KMT2A COXFA4 COX14
FAM174C MLEC GNPAT KIF18A ETV4 TOB2 PDE6D CASP10 H2BC15 ZNF785 PAFAH1B3 COA7 MYD88 GAREM2 DEPDC1B PSMD6 AGA SIGIRR CEMIP2 SH3KBP1 FA2H FCGR1A GYS1 BRPF3 GTF2H2C
XPNPEP1 TREM1 CFAP74 NCF4 WDR19 POR CREB3L4 ANGPTL6 TRIM4 CDC6 KBTBD2 MRPL1 ZNF584 SLC14A2 OSGIN1 MIF ZNF629 GNE PISD TRAF1 FAM43A PPIF RFC3 IDH3A UPP1
OXLD1 AP4E1 F3 UNC50 ENO3 SELENOH CCDC146 MTX1 PLEKHJ1 IPO9 TNPO3 MPC1 PGBD2 DUSP23 PIP4K2B SNRPB ARMH3 PRIM1 AP2S1 USP13 GRN CTDSP2 PLCG2 MPST WDR82
RCC1 PRKAG1 TRIM14 FFAR4 ESAM SSBP1 AZIN1 MRFAP1 IMPDH1 NDUFC1 PAIP1 APOBEC3D OSBPL7 PELP1 EPM2A DUT CDC40 ATG101 OARD1 CRYL1 RPL36 RANBP9 BBC3 NOP56 DCAF11
IPO4 LRRFIP1 TAF6 HGFAC ZSCAN26 ICE1 BECN1 ANKRD2 RCAN1 HSPB1 SPECC1 DHCR7 PLXDC2 CCNE2 PRKAG2 CREM GALK1 TM7SF3 ZNF888 NDUFS2 LSS ALG1L2 LSM11 BRSK1 DENND1C
FAM217B TSPAN31 CEP85 HMGA2 COA5 RNF216 MTMR2 PIM1 SLC2A4 SMIM8 STARD7 ARHGEF2 CATSPERD CD72 APEH CHMP6 MAF1 SUPT5H PER3 IL12RB1 MYBPC1 CAPN1 EXD3 SETD1B GSS
ZC3HC1 SLC2A14 BIN2 ZNF557 ZNF484 ESYT1 CCDC42 SRP9 CLTA RDH13 CHAMP1 SH2B2 ATP5MJ LAIR1 TERF1 SGF29 MRPS34 CD74 STMN3 HDDC3 DHX8 STX8 EIF5 TOR1A MCEMP1
RABAC1 FKBP8 CDK13 NSA2 MID1IP1 PCBD2 PCNT RNF220 PPP2R2A SLC12A9 SLC39A3 RAB3D ACOT13 IRAK1 RPL8 KIAA1328 PHF21A OPA1 GLTP NT5DC2 RPS13 SRRM2 TMEM37 H2BC21 RSU1
SPATA7 AGXT VAMP2 EMB KYNU NECAP2 PSMF1 SEPTIN9 ZNF354A AKAP8L QKI CFAP206 RBM39 BRPF1 RUFY2 ELL NRARP SLC35E2A KCNJ11 ZNF614 SDSL RBM28 TTC24 ZFP64 EEF1E1
MACIR TTYH3 AGL RCN1 PTGR3 MAPK3 BIRC5 TIA1 ZBTB7B DENND10 PMEPA1 PXT1 TBXAS1 GSTO2 TESC PGCKA1 TACO1 ME1 BMP1 PNPLA6 INTS2 PPM1D PJA2 SP1 ANK3
MSI2 STX16 GTF2IRD1 KIAA1671 MED9 ERI1 FCAMR C15orf40 CDH26 SMARCE1 SLX4IP FADS1 RP9 LZTR1 HACD3 ABHD16A LRCH4 DVL2 ZSCAN30 FASTK MAML3 VAV2 CES3 SERP1 TGFA
ZNF585A ACVR1 TPT1 LTBP3 TSC22D1 SRCAP LRRC71 GMFG POLE BRWD1 AHCY SNAP29 XPO6 EIF2S3 COA3 GAB3 CLASP1 MED26 PHYH UQCRQ TYW3 RRP9 PDIA3 CDK20 SYNCRIP
PIK3CB CKAP2 LRRC47 ZNF133 MAP2K1 NRBP1 ELAVL1 TAF2 EID1 ARPC5L MITD1 NTNG2 ATP5MC3 HELZ2 SPP1 TMEM87B C12orf57 KCNN4 DUS1L TSTD3P RND2 FAM117B TREX2 CXorf58 GMCL1
PDZD7 TRDMT1 LINC03040 RAB23 TRMU CNPY4 DMPK RBBP5 IL17D NUP107 SPATA20 EEFSEC SEC24B DLX6 LUZP1 EIF5A FPGS FPR2 MLF2 TOR1B TMEM170B PSMG2 APOO BUB1B ACSF3
DUSP13B FADD TBL2 PRSS35 ISG20 PPM1A NFKBIZ CLDN1 HSD3B7 IFT38 FMNL3 KRTDAP RNF130 H2AC11 TTC9C EIF2B5 RAC2 RIPK1 TTC33 CUL4B WDR31 MAGIX MMS19 C4orf33 FXYD7
ATP1A1 MED1 TRIM69 RCOR1 TTC39A ADSL HIBCH ATP6V0A1 KCTD13 SOS1 SIRT5 TBCD FAM133B NCLN TK2 APBB1IP ATG9B GDF15 MON2 CDKN2AIP C3orf86P SPTBN4 GALNS MEF2B EFTUD2
DNAJB13 ST6GAL1 TNFSF14 PRMT5 NCOA7 H2AC7 RFXANK NEGR1 CCNG1 TARBP2 FBXO48 FHL3 IRGQ ZNF639 MEMO1 URGCP-MRPS24 H2AC14 FSD2 TLK1 PUS1 DPY19L4 DLG4 VWA7 CTSA PLEKHG4
RTF1 CNOT6L CDK3 PARP12 IGF1R UNC93B1 HNRNPL LAPTM4B PPP1R3E PPM1F HSD17B11 NUCB2 ECE2 HOXA10 TRAF4 FAM53C ABT1 PLCD3 IL18R1 CCNJ PSMD9 FZD7 RPL17 UBA52 RWDD1
RPA3 RRAGD MMP25 SEC14L1 HERC5 IRF7 ATR IMP4 PPP1CB MTDH HOXA6 BAMBI PDCD10 DSTYK ADNP DHX15 ARHGEF6 STK11 ZNF467 NPY1R CDHR2 ENTPD2 FAM13A NFIA MTRFR
TYRO3 CDIPT SPRED2 CALM1 CTTN UTP11 KIF1B FXYD1 MYOM3 RASAL2 DAZAP2 VAT1 C2orf76 SLC35F5 POLG ZMYND8 TXNDC17 SLC25A12 ZNF395 EGLN2 REEP3 RCBTB2 TRAPPC2L MAP3K6 NSUN2
EXOC5 MYH9 ZGLP1 PARVG KICS2 TWF2 MEIS1 JRK PTK6 SLC43A3 TIMM50 RAB37 CHD1L PIP5KL1 SMC1A ZNF383 CCDC122 DHRS7 MAFF PCDH9 TMEM144 AEN ELP6 SYTL3 PCSK4
CEP350 ZER1 ITGA5 IARS1 EIF3J FANCA GNG5 RBM14 SOD2 NKIRAS1 PRPF18 LRRC8D DENR JADE2 SRBD1 BCL2L1 LOXHD1 CAMKK1 STAT6 CATSPERG CD164 OSTC CUEDC1 CD33 ARL2
PPIB CDC42SE2 MRPS18C ZBED1 DMWD FBXO31 LST1 BPHL GSTM1 RIF1 IMP3 PALM IGLV3-9 TMEM232 WDHD1 GTPBP1 RUBCNL FGD4 TRIM28 SLC2A9 CHPF EFCAB7 TMPRSS15 TGFB3 NCBP2
GON7 PARP8 TLCD3B CACNA1A ZBTB21 DNAAF9 JUND APH1A NSMCE2 XXYLT1 BBIP1 TRGV9 UNKL ZNF460 MANBAL AUNIP TRIM2 RPS11 HNRNPU CCNDBP1 SETD2 ZNF490 IDE ADPRS MBD4
SLC38A10 H2BC17 PIGC CLCN4 MGAT4A CELF1 RGS14 EVPLL MARCHF7 MLLT1 SLC10A7 RMND1 SPOCK2 PARP10 PXMP4 SSC5D LMO4 SCAND1 GALC ASTL DNPH1 STXBP1 ARHGEF3 TMOD2 FAM162A
PCDHGA10 RPS17 MBD3L1 SEC61B MADCAM1 KMT2C NIPAL2 ST8SIA1 RASD1 MGAT1 TYSND1 ANO8 DENND4B SPIN2B TUBA4A PITPNB CCNC SNRPE FDXACB1 COTL1 ALOX12B REEP4 COA4 CPAMD8 SPATA1
GARNL3 IGFL4 SLPI AXIN1 ELMO1 EXPH5 TNFRSF12A TM7SF2 CBX2 WNT2B SAXO6 NABP2 ATIC BUD13 VEGFA TLE5 RNASE2 BIVM STAU2 IQGAP2 ATP2B4 FRS3 H1-4 FIBP ADAM15
IGHV1-3 ATF3 ANXA11 BIN1 PLK4 FOXK2 POLR3G ACBD4 MBOAT1 RAD9B MRPS14 ANKRD53 GGNBP2 KCTD7 SH3GLB1 COQ8A RGS2 IGFLR1 STING1 EIF4G3 CASP4 SYAP1 ZNF687 CHMP4B ATAD5
RNF166 ANKAR SIKE1 VIPR2 TOMM22 RDH5 BLM CCPG1 ARMC7 CCL3 PGGT1B PPIG CMTM3 DOT1L TAF7 CADM1 MARCHF2 RSBN1L HAUS5 HERPUD1 GSTO1 BAX MBTPS1 GAD1 LILRB4
PRRC2C SMARCC2 RIC1 RCOR2 CSK TNRC18 SDK2 CKB HELQ IGLV3-10 DTNB TAF5 LZTS2 CHCHD5 TBC1D16 BRD3OS POLR2E AOC2 CORO1C PDCD6 NPAT FTCD AGO1 CCDC97 IGKC
SH3RF3 P4HA1 BRSK2 TAF11 NDST1 PIGX DNAJB1 KCNB1 SLC38A1 MAPK1IP1L AIPL1 UBA7 KMT2B SPHK2 LCOR DNMT1 B4GAT1 AP3M2 TLR9 ZMYM4 LIAS MAP3K3 ACSL3 AGFG1 ZNF846
GCLC UPK2 ABRAXAS2 CLEC16A ASNSD1 BRCA2 CASP1 DRC12 PDIK1L UBL7 MLLT10 RTCB SPG7 TMEM63A TXNL1 POLR3B ZMYM2 CSNK1E SLC1A5 SERBP1 DYNC1I2 MYBPH TIGD2 NUTM1 SIDT2
ABHD15 VIRMA C21orf58 INO80D MRPL4 MTCL2 GANC GPCPD1 WDR38 CEBPA NKIRAS2 CYP4V2 FOXO4 SCAF11 ITGAV FNTB HELZ PRSS12 YARS1 THBS3 BAHD1 IRF8 VPS13C ZCCHC14 VPS4A
PNISR DGKA ANAPC4 SDF2 MMP17 PXYLP1 SCARB1 PIP5K1C SOCS4 NOM1 RUSF1 HAUS4 MTM1 LUC7L2 DYNLT4 ZC3H13 AKNA MALT1 EIF3G ASH2L ARL14EP APRT SP7 KIZ IQCE
C9orf40 NACC1 GTF2A1 MRPL33 KIFC3 SEMA4B PAN3 GHITM EHBP1L1 SCRN2 ELMOD2 ENKD1 ASDURF NOD1 TICRR TTL TMBIM4 PPP1R3B BATF3 IPMK HEXIM1 LIN7B RNF144A CHMP2A PPEF1
ACSL4 H6PD CIT ERLIN2 ADAM28 NDUFAB1 MARK4 RNF126 PXMP2 LTBP4 HILPDA CLPTM1L SH2B1 HEATR5A SARAF GALE TSSK3 MYCL CDKN1A C16orf54 ELP1 USP1 SNAPC4 UNC45A CWC22
USP45 STARD3 GPR107 LMNA MTF1 HOMER3 LPIN3 TUT1 TTC5 EEPD1 PRDX5 ARAP2 ZNF48 CBX8 DHRS9 KBTBD11 BICDL1 RADIL FUCA1 NOTCH1 ACACA HIF1A SPAG7 OLFM1 SHOC2
FST POLR2K ZNF649 STX18 ZNF746 RIN3 ODAD4 MISP3 CSTA KPNA1 ZCCHC4 PTRHD1 OSTM1 PPP2R5A EIF4B KMO NCOA6 COQ8B DDIT3 TCEA1 ATG16L2 CYP24A1 ACBD5 AKAP7 MRO
AHCYL2 PCDHGB2 BTBD1 METTL4 HIBADH PLCL1
